# negative regulation of cell migration

Organism: Mus musculus
Source: Gene Ontology annotations
Aspect: biological process
Evidence codes: IBA biological aspect of ancestor; IDA direct assay; IEA electronic annotation; IGI genetic interaction; IMP mutant phenotype; ISO sequence orthology; ISS sequence or structural similarity; NAS non-traceable author statement

Any process that stops, prevents, or reduces the frequency, rate or extent of cell migration.

Genes annotated directly (69):
- Abhd2 (abhydrolase domain containing 2): acts upstream of or within, IMP (negatively regulates cell migration) PMID:15721306
- Abhd6 (abhydrolase domain containing 6): acts upstream of or within, IMP PMID:20657592
- Abr (active BCR-related gene): acts upstream of or within, IGI with Bcr (negatively regulates cell migration) PMID:17116687
- Adipoq (adiponectin, C1Q and collagen domain containing): involved in, IDA PMID:19460854
- Arap3 (ArfGAP with RhoGAP domain, ankyrin repeat and PH domain 3): acts upstream of or within, IDA PMID:15546919
- Arid4a (AT-rich interaction domain 4A): involved in, NAS PMID:22984288
- Arid4b (AT-rich interaction domain 4B): involved in, NAS PMID:22984288
- Bcl2 (B cell leukemia/lymphoma 2): acts upstream of or within, IMP (negatively regulates cell migration) PMID:15292044
- Bcr (BCR activator of RhoGEF and GTPase): acts upstream of or within, IGI with Abr (negatively regulates cell migration) PMID:17116687
- Brms1 (breast cancer metastasis-suppressor 1): involved in, NAS PMID:22984288
- Brms1l (breast cancer metastasis-suppressor 1-like): involved in, NAS PMID:22984288
- Cnn2 (calponin 2): acts upstream of or within, IMP (negatively regulates cell migration) PMID:18617524
- Cyp1b1 (cytochrome P450, family 1, subfamily b, polypeptide 1): involved in, IMP PMID:23568032
- Dpysl3 (dihydropyrimidinase-like 3): involved in, ISS; ISO; IEA
- Drd2 (dopamine receptor D2): acts upstream of or within, IMP (negatively regulates cell migration) PMID:17409246
- Dsg3 (desmoglein 3): involved in, IMP PMID:26763450; ISO
- Egfl7 (EGF-like domain 7): acts upstream of or within, IDA (negatively regulates cell migration) PMID:14592969
- Emilin1 (elastin microfibril interfacer 1): involved in, ISS
- Fignl2 (fidgetin-like 2): involved in, IMP PMID:25756798; IEA; ISO
- Hdac1 (histone deacetylase 1): involved in, NAS PMID:22984288
- Hdac2 (histone deacetylase 2): involved in, NAS PMID:22984288
- Ifitm1 (interferon induced transmembrane protein 1): involved in, ISS
- Ing1 (inhibitor of growth family, member 1): involved in, NAS PMID:22984288
- Ing2 (inhibitor of growth family, member 2): involved in, NAS PMID:22984288
- Itgb1bp1 (integrin beta 1 binding protein 1): involved in, IEA
- Klf4 (Kruppel-like transcription factor 4 (gut)): involved in, IMP PMID:22491752
- Krt6a (keratin 6A): involved in, IMP PMID:30389720
- Krt6b (keratin 6B): involved in, IMP PMID:30389720
- Mctp1 (multiple C2 domains, transmembrane 1): involved in, ISO; IEA
- Miip (migration and invasion inhibitory protein): involved in, IEA
- Muc2 (mucin 2): acts upstream of or within, IMP PMID:11872843
- Nedd9 (neural precursor cell expressed, developmentally down-regulated gene 9): involved in, IMP PMID:25059660
- Nf1 (neurofibromin 1): acts upstream of or within, IGI with Rras2 (negatively regulates cell migration) PMID:14724565; IGI with Rras (negatively regulates cell migration) PMID:14724565; IMP (negatively regulates cell migration) PMID:14724565; IGI with Pdgfb (negatively regulates cell migration) PMID:16644864; 3 more
- Nherf1 (NHERF family PDZ scaffold protein 1): acts upstream of or within, IGI with Pdgfb (negatively regulates cell migration) PMID:16456542
- Nisch (nischarin): acts upstream of or within, IDA PMID:11121431
- Ogt (O-linked N-acetylglucosamine (GlcNAc) transferase (UDP-N-acetylglucosamine:polypeptide-N-acetylglucosaminyl transferase)): involved in, NAS PMID:22984288
- Osbpl8 (oxysterol binding protein-like 8): acts upstream of or within, IMP PMID:21441927
- Pdgfb (platelet derived growth factor subunit B): acts upstream of or within, IGI with Nf1 (negatively regulates cell migration) PMID:16644864
- Pkp2 (plakophilin 2): involved in, ISO; IEA
- Plxnb3 (plexin B3): involved in, ISS; IBA; ISO; IEA
- Ptprj (protein tyrosine phosphatase receptor type J): involved in, IDA PMID:12833140; IEA; ISO
- Rap2a (RAS related protein 2a): acts upstream of or within, IDA PMID:19061864 | involved in, IBA; IEA
- Rap2b (RAP2B, member of RAS oncogene family): acts upstream of or within, IDA PMID:19061864 | involved in, IBA
- Rap2c (RAP2C, member of RAS oncogene family): acts upstream of or within, IDA PMID:19061864 | involved in, IBA; IEA
- Rbbp4 (retinoblastoma binding protein 4, chromatin remodeling factor): involved in, NAS PMID:22984288
- Rbbp7 (retinoblastoma binding protein 7, chromatin remodeling factor): involved in, NAS PMID:22984288
- Robo4 (roundabout guidance receptor 4): acts upstream of or within, IDA (negatively regulates cell migration) PMID:12941633
- Rras (RAS oncogene related): acts upstream of or within, IGI with Nf1 (negatively regulates cell migration) PMID:14724565
- Sap130 (Sin3A associated protein 130): involved in, NAS PMID:22984288
- Sap30 (Sin3A associated protein 30): involved in, NAS PMID:22984288
- Sap30l (SAP30-like): involved in, NAS PMID:22984288
- Scai (suppressor of cancer cell invasion): involved in, IGI with UniProtKB:Q8N9R8 PMID:19350017; IEA; ISO
- Sfrp2 (secreted frizzled-related protein 2): involved in, IDA PMID:10980594
- Shh (sonic hedgehog signaling molecule): acts upstream of or within, IDA (negatively regulates cell migration) PMID:15337776
- Sin3a (SIN3 transcription regulator family member A): involved in, NAS PMID:22984288
- Sin3b (transcriptional regulator, SIN3B (yeast)): involved in, NAS PMID:22984288
- Sinhcaf (SIN3-HDAC complex associated factor): involved in, NAS PMID:22984288; ISS; IBA; IEA; 1 more
- Slurp1 (secreted Ly6/Plaur domain containing 1): acts upstream of or within, IDA PMID:25168896; IGI with UniProtKB:P00749 PMID:25168896 | involved in, IEA; ISO
- Srf (serum response factor): involved in, ISO; IEA
- Stc1 (stanniocalcin 1): acts upstream of positive effect, ISO
- Stk24 (serine/threonine kinase 24): involved in, ISS; IBA; IEA; ISO
- Stk26 (serine/threonine kinase 26): involved in, ISS; IBA; IEA; ISO
- Suds3 (suppressor of defective silencing 3 homolog (S. cerevisiae)): involved in, NAS PMID:22984288
- Tet1 (tet methylcytosine dioxygenase 1): involved in, NAS PMID:22984288
- Tgfbr1 (transforming growth factor, beta receptor I): acts upstream of, ISO
- Tie1 (tyrosine kinase with immunoglobulin-like and EGF-like domains 1): acts upstream of or within, IMP PMID:9683559
- Tmeff2 (transmembrane protein with EGF-like and two follistatin-like domains 2): acts upstream of or within, ISO PMID:24632071
- Trp53inp1 (transformation related protein 53 inducible nuclear protein 1): involved in, IMP PMID:21339733
- Wnt4 (WNT family member 4): involved in, IGI with UniProtKB:P01112 PMID:23027131

Genes annotated directly: involved in, IEA; ISO (37):
Acvrl1 Arid2 Cd74 Chrd Cited2 Cldn19 Cldn3 Cldn5 Cx3cl1 Dach1 Dag1 Dusp22 Emilin2 Eng Epha4 Eppk1 Foxo3 Gsk3b Igfbp5 Jag1 Kank1 Krt16 Mif Mitf Mmrn2
Ngfr Nkx2-1 Nog Pip5kl1 Ptprt Ptpru Reck Rhob Rnf20 Sfrp1 Slit2 Tcaf1

Genes annotated directly: involved in, ISS; IEA; ISO (16):
Ldlrad4, Dlg5, Lima1, Gtpbp4, Dnai3, Podn, Epha1, Tbx5, Bmp10, Dpep1, Adarb1, Clic4, Cdh11, Sulf1, Mapk15, Arpin

Genes annotated directly: involved in, ISO (27):
- Adora3 (adenosine A3 receptor)
- Serpinb1a (serine (or cysteine) peptidase inhibitor, clade B, member 1a)
- Serpinb1c (serine (or cysteine) peptidase inhibitor, clade B, member 1c)
- Il1rn (interleukin 1 receptor antagonist)
- Hnf4a (hepatic nuclear factor 4, alpha)
- Tpm1 (tropomyosin 1, alpha)
- Tgfbr3 (transforming growth factor, beta receptor III)
- Nav3 (neuron navigator 3)
- Drd5 (dopamine receptor D5)
- Ptn (pleiotrophin)
- Ptk2 (PTK2 protein tyrosine kinase 2)
- Zmynd8 (zinc finger, MYND-type containing 8)
- Cx3cr1 (C-X3-C motif chemokine receptor 1)
- Tmigd3 (transmembrane and immunoglobulin domain containing 3)
- Cdh1 (cadherin 1)
- Drd1 (dopamine receptor D1)
- Dlc1 (deleted in liver cancer 1)
- Serpine1 (serine (or cysteine) peptidase inhibitor, clade E, member 1)
- Adam15 (ADAM metallopeptidase domain 15)
- Mia3 (MIA SH3 domain ER export factor 3)
- Afdn (afadin, adherens junction formation factor)
- Dusp3 (dual specificity phosphatase 3 (vaccinia virus phosphatase VH1-related))
- Ptprk (protein tyrosine phosphatase receptor type K)
- Serpinb1b (serine (or cysteine) peptidase inhibitor, clade B, member 1b)
- Acan (aggrecan)
- Il24 (interleukin 24)
- Arhgdia (Rho GDP dissociation inhibitor alpha)

Genes annotated directly: involved in, ISS; ISO (8):
Fuz, Pten, Bst2, Tmem196, Limch1, Magi2, Robo1, Thy1

Genes annotated directly: involved in, IBA (4):
Arhgap4, Srgap1, Srgap2, Srgap3

Genes annotated directly: acts upstream of or within, ISO (4):
- Ager (advanced glycosylation end product-specific receptor)
- Akt1 (Akt serine/threonine kinase 1)
- Rnf41 (ring finger protein 41)
- Zdhhc4 (zinc finger, DHHC domain containing 4)

Complexes and other annotated entities (4):
- EMILIN-1 complex: involved in, ISS
- SIN3A histone deacetylase complex: involved in, NAS PMID:22984288
- SIN3A histone deacetylase complex, ES cell-specific variant: involved in, NAS PMID:22984288
- SIN3B histone deacetylase complex: involved in, NAS PMID:22984288

Further genes annotated to more specific terms (167):
Abcc8, Acvr1c, Ada, Adamts9, Adgrb1, Adgrg1, Adipor1, Adipor2, Adora1, Adtrp, AI182371, Aif1, Angpt2, Angpt4, Apex1, Apod, Apoe, Apoh, Arhgdib, Atp1b2, Atp2b4, Bmerb1, Bmpr1a, Braf, C5ar2,
Calr, Card10, Cav1, Ccl2, Ccl21a, Ccl21b, Ccl25, Ccl28, Ccn3, Cd200, Cd200r1, Cd300a, Cd63, Cd69, Cers2, Clasp1, Clasp2, Col3a1, Coro1b, Coro1c, Csnk2b, Csprs, Cxcl12, Cxcl13, Cygb,
Cyp19a1, Dab2ip, Dcn, Dll4, Dnaja4, Dpp4, Drd4, Dusp1, Dusp10, Erbb4, Evl, Fas, Fgf2, Gadd45a, Gcsam, Gdf15, Gdf2, Gja1, Gna12, Gna13, Gnrh1, Gpr173, Gpr18, Grem1, Gstp1,
Gstp2, Has1, Hc, Hdac5, Hmgb1, Hoxa7, Hrg, Hyal2, Idh2, Ifnb1, Igfbp3, Il27ra, Il33, Il4, Ilk, Jup, Klrk1, Krit1, Lrch1, Lrp1, Macir, Map2k5, Marveld3, Mcc, Mecp2,
Mef2c, Meox2, Mmp28, Myh9, Myocd, Nbl1, Ndrg4, Nexmif, Nfe2l2, Nodal, Notch1, Nr2f2, Nrg1, Nrg3, Padi2, Park7, Patz1, Pdcd10, Pfn2, Phldb2, Pik3r2, Plcb1, Ppard, Pparg, Ppargc1a,
Prkg1, Prl7d1, Ptger2, Ptger4, Ptpn1, Ptpn23, Ptprg, Ptprm, Ptprr, Rabgef1, Rac1, Rbpj, Rgcc, Rhoa, Rin3, Ripor2, S1pr2, Sell, Sema3a, Sema6d, Serpinf1, Slamf8, Sp100, Spred1, Stap1,
Stard13, Stat3, Svbp, Synj2bp, Tacstd2, Tafa5, Tbxa2r, Tgfb1, Thbs1, Timp1, Tnf, Tnfaip6, Tnn, Trib1, Vash1, Wasl, Zeb2

Identifier: GO:0030336
Synonyms: down regulation of cell migration; down-regulation of cell migration; downregulation of cell migration
Parent terms: is a regulation of cell migration; is a negative regulation of cell motility
Regulates: negatively regulates cell migration
Child terms with annotated genes: negative regulation of leukocyte migration (52); negative regulation of endothelial cell migration (56); negative regulation of epithelial cell migration (18); negative regulation of fibroblast migration (11); negative regulation of smooth muscle cell migration (35); negative regulation of neuroblast migration (1); negative regulation of trophoblast cell migration (6); negative regulation of wound healing, spreading of epidermal cells (5); negative regulation of glial cell migration (7); negative regulation of cell chemotaxis to fibroblast growth factor (1); negative regulation of metanephric mesenchymal cell migration (1); negative regulation of neuron migration (12)
